RSPRY1 (Homo sapiens): relations recorded in curated interaction databases

RSPRY1 interacts with AAGAB (IntAct) [PMID 28877994]; AAK1 (IntAct) [PMID 28877994]; AASDHPPT (IntAct) [PMID 28877994]; ABLIM1 (IntAct) [PMID 28877994]; ACAA1 (IntAct) [PMID 28877994]; ACAT1 (IntAct) [PMID 28877994]; ACLY (IntAct) [PMID 28877994]; ACTC1 (IntAct) [PMID 28877994]; ACTG1 (IntAct) [PMID 28877994]; ACTL8 (IntAct) [PMID 28877994]; ACTN1 (IntAct) [PMID 28877994]; ACTN4 (IntAct) [PMID 28877994]; ACTR1A (IntAct) [PMID 28877994]; ACTR2 (IntAct) [PMID 28877994]; ACTR3 (IntAct) [PMID 28877994]; ADA (IntAct) [PMID 28877994]; ADAMTSL1 (IntAct/BioGRID) [PMID 28514442, 33961781]; ADD1 (IntAct) [PMID 28877994]; ADD3 (IntAct) [PMID 28877994]; ADRM1 (IntAct) [PMID 28877994]; AGK (IntAct/BioGRID) [PMID 28514442]; AGO2 (IntAct) [PMID 28877994]; AHCY (IntAct) [PMID 28877994]; AHNAK (IntAct) [PMID 28877994]; AHSA1 (IntAct) [PMID 28877994].
RSPRY1 interacts with AIMP1 (IntAct) [PMID 28877994]; AIMP2 (IntAct) [PMID 28877994]; ALDOA (IntAct) [PMID 28877994]; ALPG (IntAct) [PMID 28877994]; ALPI (IntAct) [PMID 28877994]; ANXA2 (IntAct) [PMID 28877994]; ANXA7 (IntAct) [PMID 28877994]; AP1B1 (IntAct) [PMID 28877994]; AP1G1 (IntAct) [PMID 28877994]; AP1M1 (IntAct) [PMID 28877994]; AP1M2 (IntAct) [PMID 28877994]; AP2A1 (IntAct) [PMID 28877994]; AP2A2 (IntAct) [PMID 28877994]; AP2B1 (IntAct) [PMID 28877994]; AP2M1 (IntAct) [PMID 28877994]; APOBEC3F (IntAct) [PMID 28877994]; APOE (IntAct) [PMID 28877994]; ARFGAP1 (IntAct) [PMID 28877994]; ARHGEF10 (IntAct/BioGRID) [PMID 26186194, 28514442, 33961781]; ARPC1A (IntAct) [PMID 28877994]; ARPC1B (IntAct) [PMID 28877994]; ARPC2 (IntAct) [PMID 28877994]; ASH2L (IntAct) [PMID 28877994]; ATP1A1 (IntAct) [PMID 28877994]; ATP1B3 (IntAct) [PMID 28877994].
RSPRY1 interacts with ATP6AP1 (IntAct) [PMID 28877994]; ATP6V0A1 (IntAct) [PMID 28877994]; ATP6V0D1 (IntAct) [PMID 28877994]; ATP6V1A (IntAct) [PMID 28877994]; ATP6V1C1 (IntAct) [PMID 28877994]; ATXN2L (IntAct) [PMID 28877994]; AURKA (IntAct) [PMID 28877994]; BAG5 (IntAct) [PMID 28877994]; BASP1 (IntAct) [PMID 28877994]; BIN1 (IntAct) [PMID 28877994]; BMP2K (IntAct) [PMID 28877994]; BOD1L1 (IntAct) [PMID 28877994]; BST2 (IntAct) [PMID 28877994]; BUB3 (IntAct) [PMID 28877994]; BZW1 (IntAct) [PMID 28877994]; C10orf88 (IntAct) [PMID 28877994]; C1QBP (IntAct) [PMID 28877994]; C1orf198 (IntAct) [PMID 28877994]; C1orf35 (IntAct) [PMID 28877994]; CACNG4 (IntAct/BioGRID) [PMID 26186194, 28514442]; CADM1 (IntAct) [PMID 28877994]; CALCOCO1 (IntAct) [PMID 28877994]; CALCOCO2 (IntAct) [PMID 28877994]; CALD1 (IntAct) [PMID 28877994]; CALR (IntAct) [PMID 28877994].
RSPRY1 interacts with CAPRIN1 (IntAct) [PMID 28877994]; CAPZA1 (IntAct) [PMID 28877994]; CAPZA2 (IntAct) [PMID 28877994]; CASK (IntAct) [PMID 28877994]; CCAR2 (IntAct) [PMID 28877994]; CCNJL (BioGRID) [PMID 26186194, 33961781]; CCNY (IntAct) [PMID 28877994]; CCT3 (IntAct) [PMID 28877994]; CCT5 (IntAct) [PMID 28877994]; CCT6A (IntAct) [PMID 28877994]; CCT8 (IntAct) [PMID 28877994]; CD2AP (IntAct) [PMID 28877994]; CD55 (IntAct) [PMID 28877994]; CDCA3 (IntAct) [PMID 28877994]; CDH1 (IntAct) [PMID 28877994]; CDK5 (BioGRID) [PMID 33961781]; CDK5R1 (IntAct/BioGRID) [PMID 28514442]; CEBPA (IntAct) [PMID 28877994]; CFB (IntAct/BioGRID) [PMID 28514442, 33961781]; CFL1 (IntAct) [PMID 28877994]; CGN (IntAct) [PMID 28877994]; CHMP4B (IntAct) [PMID 28877994]; CHORDC1 (IntAct) [PMID 28877994]; CIAO1 (IntAct) [PMID 28877994]; CIAPIN1 (IntAct) [PMID 28877994].
RSPRY1 interacts with CKAP4 (IntAct) [PMID 28877994]; CKB (IntAct) [PMID 28877994]; CLDND1 (IntAct) [PMID 28877994]; CLEC3A (IntAct/BioGRID) [PMID 28514442, 33961781]; CLINT1 (IntAct) [PMID 28877994]; CLNS1A (IntAct) [PMID 28877994]; CLTA (IntAct) [PMID 28877994]; CLTB (IntAct) [PMID 28877994]; CLTC (IntAct) [PMID 28877994]; CLU (IntAct) [PMID 28877994]; CMAS (IntAct) [PMID 28877994]; CNN2 (IntAct) [PMID 28877994]; CNN3 (IntAct) [PMID 28877994]; CNP (IntAct) [PMID 28877994]; CNTN4 (IntAct) [PMID 28877994]; COBL (IntAct) [PMID 28877994]; COBLL1 (IntAct) [PMID 28877994]; COPG1 (IntAct) [PMID 28877994]; COPS3 (IntAct) [PMID 28877994]; COPS4 (IntAct) [PMID 28877994]; CORO1B (IntAct) [PMID 28877994]; CORO1C (IntAct) [PMID 28877994]; COX4I2 (BioGRID) [PMID 33961781]; CPNE1 (IntAct) [PMID 28877994]; CPQ (BioGRID) [PMID 33961781].
RSPRY1 interacts with CPSF3 (IntAct) [PMID 28877994]; CRACD (IntAct) [PMID 28877994]; CRKL (IntAct) [PMID 28877994]; CSNK1A1 (IntAct) [PMID 28877994]; CSNK1D (IntAct) [PMID 28877994]; CSNK1G3 (IntAct) [PMID 28877994]; CSNK2A1 (IntAct) [PMID 28877994]; CTNNA1 (IntAct) [PMID 28877994]; CTNNB1 (IntAct) [PMID 28877994]; CTNND1 (IntAct) [PMID 28877994]; CTTN (IntAct) [PMID 28877994]; CUL3 (BioGRID) [PMID 35563538]; CXADR (IntAct) [PMID 28877994]; CXXC1 (IntAct) [PMID 28877994]; DAB2 (IntAct) [PMID 28877994]; DBN1 (IntAct) [PMID 28877994]; DCAF7 (IntAct) [PMID 28877994]; DCP1A (IntAct) [PMID 28877994]; DCP1B (IntAct) [PMID 28877994]; DCUN1D3 (IntAct) [PMID 28877994]; DDX1 (IntAct) [PMID 28877994]; DDX17 (IntAct) [PMID 28877994]; DDX20 (IntAct) [PMID 28877994]; DDX21 (IntAct) [PMID 28877994]; DDX3X (IntAct) [PMID 28877994].
RSPRY1 interacts with DDX41 (IntAct) [PMID 28877994]; DDX42 (IntAct) [PMID 28877994]; DDX5 (IntAct) [PMID 28877994]; DDX6 (IntAct) [PMID 28877994]; DENND1A (IntAct) [PMID 28877994]; DHCR7 (IntAct) [PMID 28877994]; DHPS (IntAct) [PMID 28877994]; DHX15 (IntAct) [PMID 28877994]; DICER1 (IntAct) [PMID 28877994]; DKK2 (BioGRID) [PMID 33961781]; DLG1 (IntAct) [PMID 28877994]; DLST (IntAct) [PMID 28877994]; DNAJA1 (IntAct) [PMID 28877994]; DNAJA2 (IntAct) [PMID 28877994]; DNAJA3 (IntAct) [PMID 28877994]; DNAJB1 (IntAct) [PMID 28877994]; DNAJB11 (IntAct) [PMID 28877994]; DNAJB12 (IntAct) [PMID 28877994]; DNAJB2 (IntAct) [PMID 28877994]; DNMBP (IntAct) [PMID 28877994]; DPP4 (IntAct) [PMID 28877994]; DRG1 (IntAct) [PMID 28877994]; DSG2 (IntAct) [PMID 28877994]; DSP (IntAct) [PMID 28877994]; EDC3 (IntAct) [PMID 28877994].
RSPRY1 interacts with EDC4 (IntAct) [PMID 28877994]; EDN3 (BioGRID) [PMID 33961781]; EEF1A1 (IntAct) [PMID 28877994]; EEF1D (IntAct) [PMID 28877994]; EEF1G (IntAct) [PMID 28877994]; EEF2 (IntAct) [PMID 28877994]; EHD1 (IntAct) [PMID 28877994]; EIF2S1 (IntAct) [PMID 28877994]; EIF3A (IntAct) [PMID 28877994]; EIF3B (IntAct) [PMID 28877994]; EIF3D (IntAct) [PMID 28877994]; EIF3G (IntAct) [PMID 28877994]; EIF3H (IntAct) [PMID 28877994]; EIF3I (IntAct) [PMID 28877994]; EIF3J (IntAct) [PMID 28877994]; EIF3M (IntAct) [PMID 28877994]; EIF4A1 (IntAct) [PMID 28877994]; EIF4A3 (IntAct) [PMID 28877994]; EIF4B (IntAct) [PMID 28877994]; EIF4ENIF1 (IntAct) [PMID 28877994]; ELAVL1 (IntAct/BioGRID) [PMID 19322201, 28877994]; EMD (IntAct) [PMID 28877994]; EMID1 (BioGRID) [PMID 33961781]; EML4 (IntAct) [PMID 28877994]; EMP2 (IntAct) [PMID 28877994].
RSPRY1 interacts with EPB41L1 (IntAct) [PMID 28877994]; EPB41L2 (IntAct) [PMID 28877994]; EPB41L5 (IntAct) [PMID 28877994]; EPCAM (IntAct) [PMID 28877994]; EPN1 (IntAct) [PMID 28877994]; EPN3 (IntAct) [PMID 28877994]; EPRS1 (IntAct) [PMID 28877994]; EPS15 (IntAct) [PMID 28877994]; EPS15L1 (IntAct) [PMID 28877994]; EPS8L2 (IntAct) [PMID 28877994]; EPSTI1 (IntAct) [PMID 28877994]; ERAL1 (IntAct) [PMID 28877994]; ERLIN1 (IntAct) [PMID 28877994]; ERLIN2 (IntAct) [PMID 28877994]; ERP44 (IntAct) [PMID 28877994]; EXOSC7 (IntAct) [PMID 28877994]; EXOSC8 (IntAct) [PMID 28877994]; EZR (IntAct) [PMID 28877994]; FAM221A (IntAct) [PMID 28877994]; FARP1 (IntAct) [PMID 28877994]; FASN (IntAct) [PMID 28877994]; FBL (IntAct/BioGRID) [PMID 26186194, 28514442, 33961781]; FBXO22 (IntAct) [PMID 28877994]; FCHO2 (IntAct) [PMID 28877994]; FDFT1 (IntAct) [PMID 28877994].
RSPRY1 interacts with FH (IntAct) [PMID 28877994]; FLII (IntAct) [PMID 28877994]; FLNA (IntAct) [PMID 28877994]; FLOT1 (IntAct) [PMID 28877994]; FLOT2 (IntAct) [PMID 28877994]; FMNL2 (IntAct) [PMID 28877994]; FMR1 (IntAct) [PMID 28877994]; FN3K (IntAct) [PMID 28877994]; FOLR1 (IntAct) [PMID 28877994]; FUS (IntAct) [PMID 28877994]; FXR1 (IntAct) [PMID 28877994]; G3BP1 (IntAct) [PMID 28877994]; G3BP2 (IntAct) [PMID 28877994]; GAK (IntAct) [PMID 28877994]; GALNT3 (IntAct/BioGRID) [PMID 28514442, 33961781]; GANAB (IntAct) [PMID 28877994]; GAPDH (IntAct) [PMID 28877994]; GCNT3 (IntAct/BioGRID) [PMID 28514442, 33961781]; GDI2 (IntAct) [PMID 28877994]; GEMIN2 (IntAct) [PMID 28877994]; GEMIN4 (IntAct) [PMID 28877994]; GEMIN5 (IntAct) [PMID 28877994]; GEMIN8 (IntAct) [PMID 28877994]; GFAP (IntAct/BioGRID) [PMID 28514442]; GGH (IntAct) [PMID 28877994].
RSPRY1 interacts with GIPC1 (IntAct) [PMID 28877994]; GJA1 (IntAct) [PMID 28877994]; GK (IntAct/BioGRID) [PMID 28514442, 33961781]; GLDC (IntAct) [PMID 28877994]; GLG1 (IntAct) [PMID 28877994]; GLRX3 (IntAct) [PMID 28877994]; GNA11 (IntAct) [PMID 28877994]; GNA13 (IntAct) [PMID 28877994]; GNAI2 (IntAct) [PMID 28877994]; GNAI3 (IntAct) [PMID 28877994]; GNAQ (IntAct) [PMID 28877994]; GNAS (IntAct) [PMID 28877994]; GNB1 (IntAct) [PMID 28877994]; GNB2 (IntAct) [PMID 28877994]; GNPDA1 (IntAct) [PMID 28877994]; GOLGA8A (BioGRID) [PMID 33961781]; GPC1 (IntAct) [PMID 28877994]; GPC3 (IntAct) [PMID 28877994]; GPRC5A (IntAct) [PMID 28877994]; GPRC5C (IntAct) [PMID 28877994]; GSN (IntAct) [PMID 28877994]; GTF2I (IntAct) [PMID 28877994]; GULP1 (IntAct) [PMID 28877994]; H1-2 (IntAct) [PMID 28877994]; H1-5 (IntAct) [PMID 28877994].
RSPRY1 interacts with HADHA (IntAct) [PMID 28877994]; HADHB (IntAct) [PMID 28877994]; HCFC1 (IntAct) [PMID 28877994]; HDLBP (IntAct) [PMID 28877994]; HELZ (IntAct) [PMID 28877994]; HIP1 (IntAct) [PMID 28877994]; HLA-A (IntAct) [PMID 28877994]; HNRNPA0 (IntAct) [PMID 28877994]; HNRNPA1 (IntAct) [PMID 28877994]; HNRNPA2B1 (IntAct) [PMID 28877994]; HNRNPA3 (IntAct) [PMID 28877994]; HNRNPAB (IntAct) [PMID 28877994]; HNRNPC (IntAct) [PMID 28877994]; HNRNPD (IntAct) [PMID 28877994]; HNRNPDL (IntAct) [PMID 28877994]; HNRNPF (IntAct) [PMID 28877994]; HNRNPH3 (IntAct) [PMID 28877994]; HNRNPK (IntAct) [PMID 28877994]; HNRNPL (IntAct) [PMID 28877994]; HNRNPM (IntAct) [PMID 28877994]; HSD17B4 (IntAct) [PMID 28877994]; HSDL2 (IntAct) [PMID 28877994]; HSP90AA1 (IntAct) [PMID 28877994]; HSP90AB1 (IntAct) [PMID 28877994]; HSP90B1 (IntAct) [PMID 28877994].
RSPRY1 interacts with HSPA1A (IntAct) [PMID 28877994]; HSPA1B (IntAct) [PMID 28877994]; HSPA5 (IntAct) [PMID 28877994]; HSPA8 (IntAct) [PMID 28877994]; HSPA9 (IntAct) [PMID 28877994]; HSPBP1 (IntAct) [PMID 28877994]; HSPD1 (IntAct) [PMID 28877994]; HSPH1 (IntAct) [PMID 28877994]; HTR3D (IntAct/BioGRID) [PMID 28514442]; HYCC1 (IntAct) [PMID 28877994]; IARS1 (IntAct) [PMID 28877994]; IBSP (BioGRID) [PMID 33961781]; IDH1 (IntAct) [PMID 28877994]; IGF2BP1 (IntAct) [PMID 28877994]; IGF2BP2 (IntAct) [PMID 28877994]; IGF2BP3 (IntAct) [PMID 28877994]; IL17B (BioGRID) [PMID 33961781]; IL1R2 (IntAct/BioGRID) [PMID 28514442, 33961781]; ILF2 (IntAct) [PMID 28877994]; INA (IntAct/BioGRID) [PMID 28514442, 33961781]; INF2 (IntAct/BioGRID) [PMID 28514442, 33961781]; INPP5A (IntAct) [PMID 28877994]; IQGAP1 (IntAct) [PMID 28877994]; ISM2 (BioGRID) [PMID 33961781]; ITM2A (IntAct/BioGRID) [PMID 28514442, 33961781].
RSPRY1 interacts with ITM2B (IntAct) [PMID 28877994]; ITM2C (BioGRID) [PMID 33961781]; JUP (IntAct) [PMID 28877994]; KCTD3 (IntAct) [PMID 28877994]; KHDRBS1 (IntAct) [PMID 28877994]; KHSRP (IntAct) [PMID 28877994]; KIF14 (BioGRID) [PMID 31586073]; KIF5B (IntAct) [PMID 28877994]; KIN (IntAct) [PMID 28877994]; KLRK1 (BioGRID) [PMID 33961781]; KPNA1 (IntAct) [PMID 28877994]; KPNA3 (IntAct) [PMID 28877994]; KPNB1 (IntAct) [PMID 28877994]; LACTB (IntAct) [PMID 28877994]; LAD1 (IntAct) [PMID 28877994]; LARP1 (IntAct) [PMID 28877994]; LASP1 (IntAct) [PMID 28877994]; LDHA (IntAct) [PMID 28877994]; LDHB (IntAct) [PMID 28877994]; LGALS8 (IntAct) [PMID 28877994]; LIMA1 (IntAct) [PMID 28877994]; LIMCH1 (IntAct) [PMID 28877994]; LMNA (IntAct) [PMID 28877994]; LMNB1 (IntAct) [PMID 28877994]; LMO7 (IntAct) [PMID 28877994].
RSPRY1 interacts with LRPAP1 (IntAct) [PMID 28877994]; LRPPRC (IntAct) [PMID 28877994]; LRRC59 (IntAct) [PMID 28877994]; LSM11 (IntAct) [PMID 28877994]; LSM14A (IntAct) [PMID 28877994]; LUZP1 (IntAct) [PMID 28877994]; LYZL1 (IntAct/BioGRID) [PMID 28514442, 33961781]; LYZL2 (IntAct/BioGRID) [PMID 28514442, 33961781]; MACIR (IntAct/BioGRID) [PMID 28514442, 33961781]; MALL (BioGRID) [PMID 33961781]; MALSU1 (IntAct) [PMID 28877994]; MAP4 (IntAct) [PMID 28877994]; MAP7D2 (IntAct) [PMID 28877994]; MAPK1 (IntAct) [PMID 28877994]; MAPK14 (IntAct) [PMID 28877994]; MARCKS (IntAct) [PMID 28877994]; MARCKSL1 (IntAct) [PMID 28877994]; MATR3 (IntAct) [PMID 28877994]; MCM3 (IntAct) [PMID 28877994]; MCM5 (IntAct) [PMID 28877994]; MDH1 (IntAct) [PMID 28877994]; MDH2 (IntAct) [PMID 28877994]; MED4 (IntAct) [PMID 28877994]; MFGE8 (IntAct) [PMID 28877994]; MICALL1 (IntAct) [PMID 28877994].
RSPRY1 interacts with MISP (IntAct) [PMID 28877994]; MOCOS (IntAct) [PMID 28877994]; MOV10 (IntAct) [PMID 28877994]; MPRIP (IntAct) [PMID 28877994]; MRPL17 (IntAct/BioGRID) [PMID 28514442, 33961781]; MSI2 (IntAct) [PMID 28877994]; MTUS1 (IntAct) [PMID 28877994]; MTUS2 (IntAct) [PMID 28877994]; MVP (IntAct) [PMID 28877994]; MYH9 (IntAct) [PMID 28877994]; MYL12B (IntAct) [PMID 28877994]; MYL6 (IntAct) [PMID 28877994]; MYO18A (IntAct) [PMID 28877994]; MYO1B (IntAct) [PMID 28877994]; MYO1D (IntAct) [PMID 28877994]; MYO6 (IntAct) [PMID 28877994]; MYOF (IntAct) [PMID 28877994]; NACA (IntAct) [PMID 28877994]; NAGK (IntAct) [PMID 28877994]; NAP1L1 (IntAct) [PMID 28877994]; NAPA (IntAct) [PMID 28877994]; NAPG (IntAct) [PMID 28877994]; NCBP1 (IntAct) [PMID 28877994]; NCL (IntAct) [PMID 28877994]; NDE1 (IntAct) [PMID 28877994].
RSPRY1 interacts with NDUFA10 (IntAct/BioGRID) [PMID 26186194, 28514442, 33961781]; NDUFS2 (IntAct) [PMID 28877994]; NECAP1 (IntAct) [PMID 28877994]; NEFL (IntAct/BioGRID) [PMID 28514442, 33961781]; NEFM (IntAct/BioGRID) [PMID 28514442, 33961781]; NES (IntAct/BioGRID) [PMID 28514442, 33961781]; NHERF2 (IntAct) [PMID 28877994]; NODAL (IntAct/BioGRID) [PMID 28514442]; NPHP3 (IntAct/BioGRID) [PMID 27173435]; NPM1 (IntAct) [PMID 28877994]; NSF (IntAct) [PMID 28877994]; NUDC (IntAct) [PMID 28877994]; NUFIP2 (IntAct) [PMID 28877994]; NUMB (IntAct) [PMID 28877994]; NUPR1 (BioGRID) [PMID 32780723]; NWD1 (IntAct) [PMID 28877994]; OAS1 (IntAct) [PMID 28877994]; OAT (IntAct) [PMID 28877994]; OCLN (IntAct) [PMID 28877994]; OCRL (IntAct) [PMID 28877994]; OGT (IntAct) [PMID 28877994]; OLA1 (IntAct) [PMID 28877994]; OSBPL8 (IntAct) [PMID 28877994]; P4HB (IntAct) [PMID 28877994]; PA2G4 (IntAct) [PMID 28877994].
RSPRY1 interacts with PABPC1 (IntAct) [PMID 28877994]; PACSIN2 (IntAct) [PMID 28877994]; PAICS (IntAct) [PMID 28877994]; PALM (IntAct) [PMID 28877994]; PALM2AKAP2 (IntAct) [PMID 28877994]; PALM3 (IntAct) [PMID 28877994]; PALS1 (IntAct) [PMID 28877994]; PATL1 (IntAct) [PMID 28877994]; PAWR (IntAct) [PMID 28877994]; PBXIP1 (IntAct) [PMID 28877994]; PCBP1 (IntAct) [PMID 28877994]; PCBP2 (IntAct) [PMID 28877994]; PCDHGA9 (BioGRID) [PMID 33961781]; PCNA (IntAct) [PMID 28877994]; PCYT1A (IntAct) [PMID 28877994]; PDE9A (IntAct/BioGRID) [PMID 27173435]; PDHA1 (IntAct) [PMID 28877994]; PDLIM1 (IntAct) [PMID 28877994]; PDLIM2 (IntAct) [PMID 28877994]; PGD (IntAct) [PMID 28877994]; PGK1 (IntAct) [PMID 28877994]; PHB2 (IntAct) [PMID 28877994]; PHGDH (IntAct) [PMID 28877994]; PICALM (IntAct) [PMID 28877994]; PIK3C2A (IntAct) [PMID 28877994].
RSPRY1 interacts with PLBD1 (IntAct) [PMID 28877994]; PLD3 (BioGRID) [PMID 35007762]; PLEKHA7 (IntAct) [PMID 28877994]; PLEKHG3 (IntAct) [PMID 28877994]; PLIN3 (IntAct) [PMID 28877994]; PLS1 (IntAct) [PMID 28877994]; PLS3 (IntAct) [PMID 28877994]; PMEL (IntAct/BioGRID) [PMID 28514442, 33961781]; PNN (IntAct) [PMID 28877994]; POLDIP2 (IntAct) [PMID 28877994]; PON2 (IntAct) [PMID 28877994]; POTEE (IntAct) [PMID 28877994]; PPA1 (IntAct) [PMID 28877994]; PPL (IntAct) [PMID 28877994]; PPME1 (IntAct) [PMID 28877994]; PPP1CA (IntAct) [PMID 28877994]; PPP1CB (IntAct) [PMID 28877994]; PPP1R12A (IntAct) [PMID 28877994]; PPP1R9B (IntAct) [PMID 28877994]; PPP2CB (IntAct) [PMID 28877994]; PPP2R1A (IntAct) [PMID 28877994]; PRIMPOL (IntAct/BioGRID) [PMID 28514442]; PRKACA (IntAct) [PMID 28877994]; PRKAG1 (IntAct) [PMID 28877994]; PRKN (BioGRID) [PMID 35509820].
RSPRY1 interacts with PRMT1 (IntAct) [PMID 28877994]; PRMT5 (IntAct) [PMID 28877994]; PRND (BioGRID) [PMID 33961781]; PROCR (IntAct) [PMID 28877994]; PRPSAP2 (IntAct) [PMID 28877994]; PRSS8 (IntAct) [PMID 28877994]; PSMC5 (IntAct) [PMID 28877994]; PSMC6 (IntAct) [PMID 28877994]; PSMD11 (IntAct) [PMID 28877994]; PSMD13 (IntAct) [PMID 28877994]; PSMD6 (IntAct) [PMID 28877994]; PSMD7 (IntAct) [PMID 28877994]; PTBP1 (IntAct) [PMID 28877994]; PURA (IntAct) [PMID 28877994]; QARS1 (IntAct) [PMID 28877994]; QPRT (IntAct) [PMID 28877994]; RAE1 (IntAct) [PMID 28877994]; RAI14 (IntAct) [PMID 28877994]; RALBP1 (IntAct) [PMID 28877994]; RALY (IntAct) [PMID 28877994]; RARS1 (IntAct) [PMID 28877994]; RBBP5 (IntAct) [PMID 28877994]; RBM4 (IntAct) [PMID 28877994]; RCN1 (IntAct) [PMID 28877994]; RDX (IntAct) [PMID 28877994].
RSPRY1 interacts with REPS1 (IntAct) [PMID 28877994]; RFC4 (IntAct) [PMID 28877994]; RIGI (BioGRID) [PMID 32513696]; RNF4 (BioGRID) [PMID 29180619]; RNH1 (IntAct) [PMID 28877994]; RP2 (IntAct) [PMID 28877994]; RPL4 (IntAct) [PMID 28877994]; RPL5 (IntAct) [PMID 28877994]; RPL6 (IntAct) [PMID 28877994]; RPLP0 (IntAct) [PMID 28877994]; RPN1 (IntAct) [PMID 28877994]; RPRD1B (IntAct) [PMID 28877994]; RPSA (IntAct) [PMID 28877994]; RRBP1 (IntAct) [PMID 28877994]; RTF2 (IntAct) [PMID 28877994]; SAFB (IntAct) [PMID 28877994]; SDC4 (IntAct) [PMID 28877994]; SEC13 (IntAct) [PMID 28877994]; SEC23A (IntAct) [PMID 28877994]; SEC23B (IntAct) [PMID 28877994]; SEC24C (IntAct) [PMID 28877994]; SEH1L (IntAct) [PMID 28877994]; SEMA7A (IntAct) [PMID 28877994]; SEPHS1 (IntAct) [PMID 28877994]; SEPTIN2 (IntAct) [PMID 28877994].
RSPRY1 interacts with SEPTIN7 (IntAct) [PMID 28877994]; SERPINB1 (IntAct) [PMID 28877994]; SERPINB2 (IntAct/BioGRID) [PMID 28514442, 33961781]; SERPINH1 (IntAct) [PMID 28877994]; SET (IntAct) [PMID 28877994]; SETD1A (IntAct) [PMID 28877994]; SF1 (IntAct) [PMID 28877994]; SFPQ (IntAct) [PMID 28877994]; SGF29 (IntAct) [PMID 28877994]; SGTA (IntAct) [PMID 28877994]; SH3GL1 (IntAct) [PMID 28877994]; SH3KBP1 (IntAct) [PMID 28877994]; SHKBP1 (IntAct) [PMID 28877994]; SIPA1L3 (IntAct) [PMID 28877994]; SLBP (IntAct) [PMID 28877994]; SLC15A1 (IntAct/BioGRID) [PMID 28514442]; SLC18A1 (IntAct/BioGRID) [PMID 28514442]; SLC22A4 (BioGRID) [PMID 33961781]; SLC2A1 (IntAct) [PMID 28877994]; SLC2A3 (IntAct) [PMID 28877994]; SLC3A2 (IntAct) [PMID 28877994]; SLC5A6 (BioGRID) [PMID 33961781]; SMN1 (IntAct) [PMID 28877994]; SMN2 (IntAct) [PMID 28877994]; SMPDL3B (IntAct) [PMID 28877994].
RSPRY1 interacts with SMTN (IntAct) [PMID 28877994]; SNRNP70 (IntAct) [PMID 28877994]; SNW1 (IntAct) [PMID 28877994]; SNX9 (IntAct) [PMID 28877994]; SORBS1 (IntAct) [PMID 28877994]; SORBS2 (IntAct) [PMID 28877994]; SORBS3 (IntAct) [PMID 28877994]; SORD (IntAct) [PMID 28877994]; SPATA19 (IntAct/BioGRID) [PMID 28514442, 33961781]; SPECC1 (IntAct) [PMID 28877994]; SPECC1L (IntAct) [PMID 28877994]; SPINK2 (IntAct/BioGRID) [PMID 28514442, 33961781]; SPINT1 (IntAct) [PMID 28877994]; SPTAN1 (IntAct) [PMID 28877994]; SPTBN1 (IntAct) [PMID 28877994]; SQSTM1 (IntAct) [PMID 28877994]; SRC (IntAct) [PMID 28877994]; SRRM2 (IntAct) [PMID 28877994]; SRRT (IntAct) [PMID 28877994]; SSB (IntAct) [PMID 28877994]; SSR1 (IntAct) [PMID 28877994]; STARD10 (IntAct) [PMID 28877994]; STOML2 (IntAct) [PMID 28877994]; STON2 (IntAct) [PMID 28877994]; STRAP (IntAct) [PMID 28877994].
RSPRY1 interacts with STUB1 (IntAct) [PMID 28877994]; STX3 (IntAct) [PMID 28877994]; SUGP1 (IntAct) [PMID 28877994]; SUGT1 (IntAct) [PMID 28877994]; SYNCRIP (IntAct) [PMID 28877994]; SYNJ1 (IntAct) [PMID 28877994]; SYNPO (IntAct) [PMID 28877994]; TALDO1 (IntAct) [PMID 28877994]; TARDBP (IntAct) [PMID 28877994]; TBC1D2 (IntAct) [PMID 28877994]; TBC1D4 (IntAct) [PMID 28877994]; TBL1XR1 (IntAct) [PMID 28877994]; TBL2 (IntAct) [PMID 28877994]; TCEA1 (IntAct) [PMID 28877994]; TCOF1 (IntAct) [PMID 28877994]; TFG (IntAct) [PMID 28877994]; TFRC (IntAct) [PMID 28877994]; THG1L (IntAct) [PMID 28877994]; THOC6 (IntAct) [PMID 28877994]; TIMM50 (IntAct) [PMID 28877994]; TJP1 (IntAct) [PMID 28877994]; TJP2 (IntAct) [PMID 28877994]; TJP3 (IntAct) [PMID 28877994]; TMEM43 (IntAct) [PMID 28877994]; TMOD1 (IntAct) [PMID 28877994].
RSPRY1 interacts with TMOD3 (IntAct) [PMID 28877994]; TMPO (IntAct) [PMID 28877994]; TMPRSS11A (IntAct/BioGRID) [PMID 26186194, 28514442, 33961781]; TMPRSS11E (BioGRID) [PMID 33961781]; TNKS1BP1 (IntAct) [PMID 28877994]; TNRC6A (IntAct) [PMID 28877994]; TNRC6B (IntAct) [PMID 28877994]; TOM1 (IntAct) [PMID 28877994]; TOMM40 (IntAct) [PMID 28877994]; TPM1 (IntAct) [PMID 28877994]; TRIM28 (IntAct) [PMID 28877994]; TRIM67 (BioGRID) [PMID 36215168]; TRIOBP (IntAct) [PMID 28877994]; TUBA1B (IntAct) [PMID 28877994]; TUFM (IntAct) [PMID 28877994]; TWF1 (IntAct) [PMID 28877994]; TWF2 (IntAct) [PMID 28877994]; UACA (IntAct) [PMID 28877994]; UBB (IntAct) [PMID 28877994]; UBE2D2 (IntAct/BioGRID) [PMID 19549727, 29643511]; UBE2D3 (IntAct/BioGRID) [PMID 19549727]; UBXN1 (IntAct) [PMID 28877994]; UNC119 (IntAct/BioGRID) [PMID 26186194, 28514442, 33961781]; UNC45A (IntAct) [PMID 28877994]; USP5 (IntAct) [PMID 28877994].
RSPRY1 interacts with USP7 (IntAct) [PMID 28877994]; VCL (IntAct) [PMID 28877994]; VCP (IntAct) [PMID 28877994]; VDAC1 (BioGRID) [PMID 35271311]; VIL1 (IntAct) [PMID 28877994]; VIM (IntAct/BioGRID) [PMID 28514442, 33961781]; VPS26A (IntAct) [PMID 28877994]; VPS37B (IntAct) [PMID 28877994]; VTA1 (IntAct) [PMID 28877994]; WDR1 (IntAct) [PMID 28877994]; WDR18 (IntAct) [PMID 28877994]; WDR5 (IntAct) [PMID 28877994]; WDR77 (IntAct) [PMID 28877994]; WDR82 (IntAct) [PMID 28877994]; WNT7A (IntAct/BioGRID) [PMID 28514442, 33961781]; XAGE3 (IntAct/BioGRID) [PMID 28514442, 33961781]; XRCC1 (IntAct) [PMID 28877994]; XRCC5 (IntAct) [PMID 28877994]; XRCC6 (IntAct) [PMID 28877994]; XRN1 (IntAct) [PMID 28877994]; XRN2 (IntAct) [PMID 28877994]; YAP1 (IntAct) [PMID 28877994]; YBX1 (IntAct) [PMID 28877994]; YES1 (IntAct) [PMID 28877994]; YWHAE (IntAct) [PMID 28877994].
RSPRY1 interacts with ZBED1 (IntAct) [PMID 28877994]; ZCCHC3 (IntAct) [PMID 28877994]; ZNF703 (IntAct) [PMID 28877994].